ENMD-981693
Homo sapiens, Probes & Drugs

Targets (70):
- JAK2 (Janus kinase 2): biochemical pActivity 7.6
- STK3 (serine/threonine kinase 3): biochemical pActivity 5.4
- LCK (LCK proto-oncogene, Src family tyrosine kinase): biochemical pActivity 7.5
- HIPK4 (homeodomain interacting protein kinase 4): biochemical pActivity 5.4
- ABL1 (ABL proto-oncogene 1, non-receptor tyrosine kinase): biochemical pActivity 6.7
- RPS6KB1 (ribosomal protein S6 kinase B1): biochemical pActivity 6.1
- JAK3 (Janus kinase 3): biochemical pActivity 6.5
- PDPK1 (3-phosphoinositide dependent protein kinase 1): biochemical pActivity 5.9
- NTRK2 (neurotrophic receptor tyrosine kinase 2): biochemical pActivity 6.7
- NTRK1 (neurotrophic receptor tyrosine kinase 1): biochemical pActivity 7.2
- PDGFRA (platelet derived growth factor receptor alpha): biochemical pActivity 7.4
- MARK3 (microtubule affinity regulating kinase 3): biochemical pActivity 5.5
- PRKAA1 (protein kinase AMP-activated catalytic subunit alpha 1): biochemical pActivity 6.3
- CDK7 (cyclin dependent kinase 7): biochemical pActivity 7.3
- KIT (KIT proto-oncogene, receptor tyrosine kinase): biochemical pActivity 6.4
- EPHA2 (EPH receptor A2): biochemical pActivity 5.6
- AURKA (aurora kinase A): biochemical pActivity 7.8
- PLK4 (polo like kinase 4): biochemical pActivity 7.6
- BLK (BLK proto-oncogene, Src family tyrosine kinase): biochemical pActivity 7.2
- FLT3 (fms related receptor tyrosine kinase 3): biochemical pActivity 8.4
- ROS1 (ROS proto-oncogene 1, receptor tyrosine kinase): biochemical pActivity 6.7
- ACVR1 (activin A receptor type 1): biochemical pActivity 7.5
- TBK1 (TANK binding kinase 1): biochemical pActivity 6.8
- SYK (spleen associated tyrosine kinase): biochemical pActivity 6.5
- GSK3B (glycogen synthase kinase 3 beta): biochemical pActivity 5.9
- SRC (SRC proto-oncogene, non-receptor tyrosine kinase): biochemical pActivity 7.8
- MAP4K2 (mitogen-activated protein kinase kinase kinase kinase 2): biochemical pActivity 5.6
- RET (ret proto-oncogene): biochemical pActivity 8.0
- TNK2 (tyrosine kinase non receptor 2): biochemical pActivity 6.0
- MAP2K2 (mitogen-activated protein kinase kinase 2): biochemical pActivity 6.5
- NTRK3 (neurotrophic receptor tyrosine kinase 3): biochemical pActivity 7.1
- MINK1 (misshapen like kinase 1): biochemical pActivity 5.4
- ITK (IL2 inducible T cell kinase): biochemical pActivity 6.8
- CHEK1 (checkpoint kinase 1): biochemical pActivity 6.2
- MAP2K1 (mitogen-activated protein kinase kinase 1): biochemical pActivity 6.3
- PDGFRB (platelet derived growth factor receptor beta): biochemical pActivity 7.2
- CSF1R (colony stimulating factor 1 receptor): biochemical pActivity 6.9
- HIPK2 (homeodomain interacting protein kinase 2): biochemical pActivity 6.8
- PAK1 (p21 (RAC1) activated kinase 1): biochemical pActivity 5.6
- FER (FER tyrosine kinase): biochemical pActivity 6.5
- TAOK1 (TAO kinase 1): biochemical pActivity 6.1
- RPS6KA3 (ribosomal protein S6 kinase A3): biochemical pActivity 5.4
- DYRK1B (dual specificity tyrosine phosphorylation regulated kinase 1B): biochemical pActivity 6.6
- INSR (insulin receptor): biochemical pActivity 5.7
- PRKCG (protein kinase C gamma): biochemical pActivity 5.6
- TYK2 (tyrosine kinase 2): biochemical pActivity 6.7
- FGFR1 (fibroblast growth factor receptor 1): biochemical pActivity 7.2
- DAPK3 (death associated protein kinase 3): biochemical pActivity 7.7
- BRSK1 (BR serine/threonine kinase 1): biochemical pActivity 5.3
- LRRK2 (leucine rich repeat kinase 2): biochemical pActivity 6.7
- FGFR3 (fibroblast growth factor receptor 3): biochemical pActivity 7.0
- STK17A (serine/threonine kinase 17a): biochemical pActivity 6.6
- LIMK1 (LIM domain kinase 1): biochemical pActivity 6.5
- PTK6 (protein tyrosine kinase 6): biochemical pActivity 5.9
- KDR (kinase insert domain receptor): biochemical pActivity 7.5
- MAP4K5 (mitogen-activated protein kinase kinase kinase kinase 5): biochemical pActivity 7.0
- AURKB (aurora kinase B): biochemical pActivity 7.3
- PTK2 (protein tyrosine kinase 2): biochemical pActivity 5.5
- BTK (Bruton tyrosine kinase): biochemical pActivity 6.3
- GSK3A (glycogen synthase kinase 3 alpha): biochemical pActivity 6.0
- IRAK1 (interleukin 1 receptor associated kinase 1): biochemical pActivity 5.3
- PAK4 (p21 (RAC1) activated kinase 4): biochemical pActivity 6.4
- FLT1 (fms related receptor tyrosine kinase 1): biochemical pActivity 7.6
- MAP4K4 (mitogen-activated protein kinase kinase kinase kinase 4): biochemical pActivity 5.4
- MST1R (macrophage stimulating 1 receptor): biochemical pActivity 6.4
- FRK (fyn related Src family tyrosine kinase): biochemical pActivity 7.4
- IRAK4 (interleukin 1 receptor associated kinase 4): biochemical pActivity 6.4
- IKBKE (inhibitor of nuclear factor kappa B kinase subunit epsilon): biochemical pActivity 6.2
- SLK (STE20 like kinase): biochemical pActivity 6.3
- CLK4 (CDC like kinase 4): biochemical pActivity 6.3
